microRNA set: postsynaptic density protein 95 clustering (GO:0097119)
Species: Homo sapiens
Database: miEAA, GO Annotations indirect mature

microRNAs (108):
hsa-miR-1238-3p, hsa-miR-124-3p, hsa-miR-1249-5p, hsa-miR-1251-3p, hsa-miR-129-1-3p, hsa-miR-129-2-3p, hsa-miR-132-5p, hsa-miR-149-3p, hsa-miR-1537-5p, hsa-miR-15b-3p, hsa-miR-16-5p, hsa-miR-182-5p, hsa-miR-196a-5p, hsa-miR-204-5p, hsa-miR-211-5p, hsa-miR-2681-3p, hsa-miR-302a-5p, hsa-miR-31-3p, hsa-miR-3150b-3p, hsa-miR-3154, hsa-miR-3158-3p, hsa-miR-3179, hsa-miR-3180-5p, hsa-miR-335-5p, hsa-miR-3689d,
hsa-miR-3691-5p, hsa-miR-376b-5p, hsa-miR-376c-5p, hsa-miR-378a-3p, hsa-miR-382-3p, hsa-miR-3913-3p, hsa-miR-4287, hsa-miR-4320, hsa-miR-4434, hsa-miR-4446-3p, hsa-miR-4469, hsa-miR-4510, hsa-miR-4516, hsa-miR-4685-3p, hsa-miR-4685-5p, hsa-miR-4688, hsa-miR-4689, hsa-miR-4705, hsa-miR-4710, hsa-miR-4716-3p, hsa-miR-4723-5p, hsa-miR-4728-5p, hsa-miR-4752, hsa-miR-4784, hsa-miR-495-3p,
hsa-miR-498-5p, hsa-miR-5088-5p, hsa-miR-5187-3p, hsa-miR-5189-5p, hsa-miR-520a-5p, hsa-miR-525-5p, hsa-miR-548ac, hsa-miR-548as-3p, hsa-miR-548bb-3p, hsa-miR-548d-3p, hsa-miR-548h-3p, hsa-miR-548z, hsa-miR-5688, hsa-miR-5698, hsa-miR-5703, hsa-miR-574-5p, hsa-miR-6127, hsa-miR-6129, hsa-miR-6130, hsa-miR-6133, hsa-miR-6134, hsa-miR-615-5p, hsa-miR-616-5p, hsa-miR-627-3p, hsa-miR-670-3p,
hsa-miR-6731-5p, hsa-miR-6743-5p, hsa-miR-6760-5p, hsa-miR-6770-5p, hsa-miR-6785-5p, hsa-miR-6794-5p, hsa-miR-6797-5p, hsa-miR-6798-5p, hsa-miR-6818-5p, hsa-miR-6825-5p, hsa-miR-6832-3p, hsa-miR-6837-5p, hsa-miR-6845-3p, hsa-miR-6851-5p, hsa-miR-6858-5p, hsa-miR-6867-3p, hsa-miR-6867-5p, hsa-miR-6870-5p, hsa-miR-6883-5p, hsa-miR-6886-3p, hsa-miR-6890-5p, hsa-miR-6895-3p, hsa-miR-7106-5p, hsa-miR-7111-5p, hsa-miR-7113-3p,
hsa-miR-7113-5p, hsa-miR-7114-5p, hsa-miR-765, hsa-miR-7704, hsa-miR-7855-5p, hsa-miR-8056, hsa-miR-8063, hsa-miR-8085
